Organism: Canis lupus familiaris
Source: Gene Ontology annotations
Aspect: biological process
Evidence codes: IBA biological aspect of ancestor; IEA electronic annotation

Genes annotated directly (2):
- EIF2AK3: involved in, IBA
- MIF4GD (MIF4G domain containing): involved in, IBA; IEA

Genes annotated directly: involved in, IEA (16):
A0A8I3Q7M7, ALKBH1, BZW1, BZW2, CTIF, EIF2AK1, EIF3B, EIF3K, EIF4G1, EIF4G2, EIF5, EIF5B, IMPACT, NCBP1, PAIP1, PPP1R15A

Further genes annotated to more specific terms (30):
- AGO2 (argonaute RISC catalytic component 2)
- BOLL (boule homolog, RNA binding protein)
- C8orf88
- DAZL (deleted in azoospermia like)
- DHX29 (DExH-box helicase 29)
- EIF2B1
- EIF2B2
- EIF2B5
- EIF2S1
- EIF4EBP1
- EIF4EBP2
- EIF4EBP3
- GIGYF1 (GRB10 interacting GYF protein 1)
- GIGYF2 (GRB10 interacting GYF protein 2)
- HABP4 (hyaluronan binding protein 4)
- HHEX (hematopoietically expressed homeobox)
- KHDRBS1 (KH RNA binding domain containing, signal transduction associated 1)
- LARP1
- METTL3 (methyltransferase 3, N6-adenosine-methyltransferase complex catalytic subunit)
- MTOR (mechanistic target of rapamycin kinase)
- NCK1 (NCK adaptor protein 1)
- NCK2 (NCK adaptor protein 2)
- PAIP2 (poly(A) binding protein interacting protein 2)
- PAIP2B (poly(A) binding protein interacting protein 2B)
- PKP1 (plakophilin 1)
- POLR2G (RNA polymerase II subunit G)
- RPL13A (ribosomal protein L13a)
- RPS6KB1 (ribosomal protein S6 kinase B1)
- TPR (translocated promoter region, nuclear basket protein)
- UHMK1 (U2AF homology motif kinase 1)

GO term: regulation of translational initiation
Any process that modulates the frequency, rate or extent of translational initiation.
Identifier: GO:0006446
Parent terms: is a regulation of translation
Regulates: regulates translational initiation
Child terms with annotated genes: regulation of translational initiation in response to stress (3); negative regulation of translational initiation (14); positive regulation of translational initiation (17); regulation of cytoplasmic translational initiation (5); regulation of translational initiation by tRNA modification (1)
